PMC7244458 F2
Homo sapiens, Enrichr library PFOCR Pathways 2023

Study: PMC7244458
Set type: genes read from a pathway figure of a published paper
Resource: https://pfocr.wikipathways.org/

Genes (26):
TLR7, TLR3, TLR9, TLR8, CCR3, ICAM1, FYN, MAK, GRB2, TLR1, TLR5, CCR5, CXCR6, CXCR2, TLR6, CXCR3, CCR7, GAB2, TLR2, NOTCH2, TLR4, CXCR1, LYN, SYK, NOTCH1,
CCR4
